Organism: Gallus gallus
Source: Gene Ontology annotations
Aspect: biological process
Evidence codes: IEA electronic annotation

Genes annotated directly (2):
- AQP2 (aquaporin 2): involved in, IEA
- AQP1 (aquaporin 1): involved in, IEA

GO term: cellular response to mercury ion
Any process that results in a change in state or activity of a cell (in terms of movement, secretion, enzyme production, gene expression, etc.) as a result of a mercury ion stimulus.
Identifier: GO:0071288
Synonyms: cellular response to mercuric ion; cellular response to mercury
Parent terms: is a response to mercury ion; is a cellular response to metal ion
